Organism: Schizosaccharomyces pombe
Source: Gene Ontology annotations
Aspect: molecular function
Evidence codes: IBA biological aspect of ancestor; IDA direct assay; IEA electronic annotation; ISM sequence model; ISS sequence or structural similarity

Genes annotated directly (5):
- dmc1 (RecA family recombinase DMC1): enables, IDA PMID:15899844; IEA; IBA
- irc20: enables, ISM
- rad51 (RecA family recombinase RAD51): enables, IDA PMID:15899844; IEA; IBA
- rad8: enables, ISS; IBA
- smc6 (Smc5-6 complex SMC P-loop ATPase subunit Smc6): enables, IDA PMID:10747036

Genes annotated directly: enables, IBA (5):
- rad57 (DNA recombination mediator, RecA family ATPase Rad57/Rhp57)
- rhp16
- rhp1602 (DNA translocase Rhp16b)
- rrp1
- rrp2 (DNA translocase/ SUMO-targeted ubiquitin ligase E3)

Genes annotated directly: enables, IEA (4):
- mit1
- rfc5 (DNA replication factor C complex subunit Rfc5)
- rvb1 (chaperone, AAA family ATPase Rvb1)
- rvb2 (chaperone, AAA family ATPase Rvb2)

Further genes annotated to more specific terms (61):
- elg1 (DNA replication factor C complex subunit Elg1)
- dna2 (DNA replication endonuclease-helicase Dna2)
- hrq1 (RecQ type DNA helicase Hrq1)
- upf1
- sen1 (helicase Sen1)
- msh2 (DNA mismatch repair protein)
- msh6 (DNA mismatch repair protein)
- ino80 (chromatin-remodeling ATPase Ino80)
- rad50 (DNA repair protein Rad50)
- swr1
- srs2
- mcm5 (MCM DNA helicase complex subunit Mcm5)
- msh3 (DNA mismatch repair protein)
- slm9 (histone H3.3-H4 chaperone, HIR complex WD repeat subunit Hip2)
- cut3 (condensin complex SMC subunit Smc4)
- rad54 (DNA repair protein)
- top2 (DNA topoisomerase II)
- pku80 (Ku domain protein Pku80)
- ctf8 (DNA replication factor C complex subunit Ctf8)
- tlh2 (RecQ type DNA helicase Tlh1)
- rfc4 (DNA replication factor C complex subunit Rfc4)
- fft2 (protein Fft2)
- rqh1 (RecQ type DNA helicase Rqh1)
- pfh1 (DNA repair and recombination protein)
- mcm4 (MCM DNA helicase complex subunit Mcm4)
- fft1
- rhp26 (SNF2 family helicase Rhp26)
- hrp1 (CENP-A chaperone, CHD family Hrp1)
- pku70 (Ku domain protein Pku70)
- mlh1 (MutL family protein Mlh1)
- mcm3 (MCM DNA helicase complex subunit Mcm3)
- fml1
- rad55 (DNA recombination mediator, RecA family ATPase Rad55/Rhp55)
- abo2 (ATPase histone chaperone)
- chl1
- rec12 (DNA topoisomerase type II (DSB-forming) Rec12/Spo11)
- tlh1 (RecQ type DNA helicase)
- snf22
- fft3 (protein Fft3)
- snf21 (RSC-type complex ATPase Snf21)
- msh1 (mismatch repair ATPase msh1)
- rad15 (transcription factor TFIIH complex subunit Rad15)
- mcm7 (DNA replication licensing factor Mcm7)
- ctf18 (Ctf18 RFC-like complex subunit Ctf18)
- mgs1 (DNA replication ATPase)
- rad17 (RFC-like checkpoint protein Rad17)
- ptr8 (transcription factor TFIIH complex ERCC-3 subunit Ptr8)
- pms1 (MutL family mismatch-repair protein Pms1)
- cut14 (condensin complex SMC subunit Smc2)
- dcc1 (Ctf18 RFC-like complex subunit Dcc1)
- rfc1 (DNA replication factor C complex subunit Rfc1)
- abo1 (ATPase histone chaperone Abo1)
- rfc3 (DNA replication factor C complex subunit Rfc3)
- rfc2 (DNA replication factor C complex subunit Rfc2)
- SPOM_SPCC737.07C (DNA polymerase alpha-associated DNA helicase A)
- fml2
- rdh54
- mcm6 (MCM DNA helicase complex subunit Mcm6)
- hrp3 (CHD family chromatin remodeller Hrp3)
- fbh1 (DNA helicase I, ubiquitin ligase F-box adaptor Fbh1)
- mcm2 (MCM DNA helicase complex subunit Mcm2)

GO term: ATP-dependent activity, acting on DNA
Catalytic activity that acts to modify DNA, driven by ATP hydrolysis.
Identifier: GO:0008094
Synonyms: adenosinetriphosphatase (DNA-dependent); ATPase activity, acting on DNA; ATPase, acting on DNA; DNA dependent ATPase activity; DNA-dependent adenosinetriphosphatase activity; DNA-dependent ATPase activity
Parent terms: is a catalytic activity, acting on DNA; is a ATP-dependent activity
Child terms with annotated genes: DNA helicase activity (28); DNA clamp loader activity (10); DNA topoisomerase type II (double strand cut, ATP-hydrolyzing) activity (2); DNA translocase activity (4); DNA/RNA helicase activity (5); DNA clamp unloader activity (5); ATP-dependent protein-DNA unloader activity (3); ATP-dependent chromatin remodeler activity (17); ATP-dependent DNA damage sensor activity (10)
